Organism: Canis lupus familiaris
Source: Gene Ontology annotations
Aspect: biological process
Further genes annotated only to more specific terms: 922
Evidence codes: IBA biological aspect of ancestor; IEA electronic annotation

Genes annotated directly: involved in, IEA (51):
- GLI3 (GLI family zinc finger 3)
- A0A8I3P5T9
- FAT1 (FAT atypical cadherin 1)
- FGF3 (fibroblast growth factor 3)
- MYH16 (myosin heavy chain 16)
- HEY1 (hes related family bHLH transcription factor with YRPW motif 1)
- FSCN2 (fascin actin-bundling protein 2, retinal)
- TBX10 (T-box transcription factor 10)
- MMP14 (matrix metallopeptidase 14)
- SCML2 (Scm polycomb group protein like 2)
- ARMC5 (armadillo repeat containing 5)
- LRRK2 (leucine rich repeat kinase 2)
- GLI2 (GLI family zinc finger 2)
- HOXA1 (homeobox A1)
- LOC119866928 (cell division control protein 42 homolog)
- CDC42 (cell division cycle 42)
- COL18A1 (collagen type XVIII alpha 1 chain)
- LHX1 (LIM homeobox 1)
- PTPRJ (protein tyrosine phosphatase receptor type J)
- HEYL (hes related family bHLH transcription factor with YRPW motif like)
- PAX7 (paired box 7)
- CSPG4 (chondroitin sulfate proteoglycan 4)
- PAX6 (paired box 6)
- ECE1 (endothelin converting enzyme 1)
- PITX3 (paired like homeodomain 3)
- RAB23 (RAB23, member RAS oncogene family)
- FZD3 (frizzled class receptor 3)
- TTC8 (tetratricopeptide repeat domain 8)
- FREM2 (FRAS1 related extracellular matrix 2)
- STK4 (serine/threonine kinase 4)
- TGFB2 (transforming growth factor beta 2)
- TBX1 (T-box transcription factor 1)
- HEY2 (hes related family bHLH transcription factor with YRPW motif 2)
- SMAD3 (SMAD family member 3)
- TBX6 (T-box transcription factor 6)
- CSPG4B (chondroitin sulfate proteoglycan family member 4B)
- ILK (integrin linked kinase)
- FRAS1 (Fraser extracellular matrix complex subunit 1)
- WNT3 (Wnt family member 3)
- LRP4 (LDL receptor related protein 4)
- SMAD9 (SMAD family member 9)
- FREM1 (FRAS1 related extracellular matrix 1)
- PITX1 (paired like homeodomain 1)
- PITX2 (paired like homeodomain 2)
- MMP16 (matrix metallopeptidase 16)
- COL6A1 (collagen type VI alpha 1 chain)
- LOC403934 (cell division cycle 42)
- GLI1 (GLI family zinc finger 1)
- PAX3 (paired box 3)
- CSF1R (colony stimulating factor 1 receptor)
- SMAD1 (SMAD family member 1)

Genes annotated directly: involved in, IBA; IEA (25):
ANKRD11 ATOH8 FOXA1 FOXA2 FOXA3 FOXB1 FOXB2 FOXC1 FOXC2 FOXD1 FOXD2 FOXD3 FOXE1 FOXE3 FOXI1 FOXI2 FOXI3 FOXL1 FOXL3 FOXS1 SMAD2 SMAD4 SMAD5 SMAD6 SMAD7

GO term: anatomical structure morphogenesis
The process in which anatomical structures are generated and organized. Morphogenesis pertains to the creation of form.
Identifier: GO:0009653
Synonyms: anatomical structure organization; morphogenesis
Parent terms: is a developmental process; part of anatomical structure development
Child terms with annotated genes: cell morphogenesis (345); morphogenesis of a branching structure (29); lymphangiogenesis (8); lens morphogenesis in camera-type eye (7); cardiogenic plate morphogenesis (1); membranous septum morphogenesis (5); outflow tract morphogenesis (43); endocardium morphogenesis (2); heart valve morphogenesis (32); cardiac chamber morphogenesis (61); establishment of tissue polarity (5); hindgut morphogenesis (1); post-embryonic animal morphogenesis (1); animal organ morphogenesis (332); body morphogenesis (13); central nervous system morphogenesis (4); hindbrain morphogenesis (13); cerebellum morphogenesis (13); cranial nerve morphogenesis (11); cerebellar granular layer morphogenesis (5); cerebellar molecular layer morphogenesis (1); cerebellar Purkinje cell layer morphogenesis (5); cerebellar cortex morphogenesis (11); hair follicle morphogenesis (9); appendage morphogenesis (26); tube morphogenesis (231); ascending aorta morphogenesis (3); foramen ovale closure (1); limb joint morphogenesis (2); lymph vessel morphogenesis (10); umbilical cord morphogenesis (1); post-anal tail morphogenesis (2); anatomical structure arrangement (6); establishment of anatomical structure orientation (1); embryonic morphogenesis (181); anatomical structure formation involved in morphogenesis (377); tissue morphogenesis (194); forebrain morphogenesis (1); cell projection morphogenesis (258); anatomical structure regression (6); retina morphogenesis in camera-type eye (22); head morphogenesis (12); face morphogenesis (10); cardiac septum morphogenesis (35); developmental growth involved in morphogenesis (40); apoptotic process involved in morphogenesis (1); prostate gland stromal morphogenesis (1); iris morphogenesis (2); ciliary body morphogenesis (1); fungiform papilla morphogenesis (2); retina vasculature morphogenesis in camera-type eye (3); cerebellum vasculature morphogenesis (1); trabecula morphogenesis (15); renal system vasculature morphogenesis (6); kidney vasculature morphogenesis (6); ectodermal placode morphogenesis (3); nephron morphogenesis (23); comma-shaped body morphogenesis (2); S-shaped body morphogenesis (4); glomerulus morphogenesis (5)
